Organism: Homo sapiens
Source: ChEA3 tissue library, muscle
Content: genes co-expressed with the factor in samples of this tissue

Co-expressed genes (299):
PHF24, MACROH2A2, HAPLN4, ARID3A, MGAT3, PLEKHG4B, IGDCC3, FIGNL2, MDK, CDH3, HIC2, VANGL2, COL2A1, TMEM125, UGT3A2, TRIM24, SACK1H, MEX3A, GPR19, NXPH2, COL18A1, GPR143, PBX2, LPAR2, CCDC183,
FGFR3, CPXM1, MYRF, TMEM88, GATA4, QPRT, NINL, DMRTC1B, IGF2BP1, CLDN6, ELFN1, TMEM185A, CENPVL1, RP11-141O19.1, UNC5C, APOE, SLC25A6, PTPRD, FRMD4B, EPOR, LLGL2, ARHGAP42, PMEL, PAK4, STX3,
FBN3, CCNJL, SSBP3, SPSB4, ISL1, TMEFF1, SALL2, SERTM1, LINGO1, DIPK1B, GGT2P, EFNB3, DMRTC1, ISYNA1, KCNN2, SMO, DSC2, PHC1, ARID1A, SYNGAP1, GRIK1, SRC, NME4, CRB2, DNAJC6,
NKX2-6, BAMBI, PTH1R, IGSF3, ZNF702P, EFNA2, LIMD2, ZMYM3, FOXP4, EZR, FGFR2, TMEM141, AKIRIN1, PNMA3, CPSF1, MEIS3P2, RBPMS2, TRIM71, TRH, ASPG, ERVV-2, PRKCZ, JPH3, CENPVL3, GALNT8,
PATZ1, EMILIN2, RNF44, LGI2, IFNL4, MDFI, CERS4, SOX12, SHC2, NID2, EFNA1, LRFN1, LAPTM4B, C1orf226, ENTREP2, PCDH7, RNASEH1P1, OGDHL, GATA5, REEP6, MARCKSL1, ITM2C, GNAS, BCL9, FREM1,
ZC4H2, GCK, FAM171A1, PPP1R13B, CSRP2, CGNL1, ZCCHC3, SMAD6, PCDHAC2, PLSCR5, NSUN7, TEAD3, SELENOV, AC009133.22, KIF26B, DSG2, MAML3, PKP2, TYRO3, GYG2, BIK, ASH2L, TLNRD1, ANXA3, TGIF2,
TPM1, HNRNPA0, KDR, CDH2, LRATD2, SPINDOC, TMEM200B, SLC27A3, JUP, GRIP1, PLPPR3, KRT8, RADIL, ARHGAP40, PCDHA11, KCNMB4, NAALAD2, ARID3B, CHD4, SPTBN2, NECTIN2, HAND2, RBPMS, CTTNBP2, INTS6L,
DCAF7, MYL7, ATP1A1, NLGN3, FBXL19, ZNF726, ZBTB12, RASL11B, CBX2, ATXN7L3B, KLHDC8B, ZNF48, ZSCAN1, ZNF467, CDC42BPG, TSEN54, SLC22A17, HMGA2, KCNIP4, PACS1, AFDN, CYTH2, ALOX15, TEAD2, STRN4,
DLG3, RPP25, NDNF, RPS6KA1, SH3GL3, KIF26A, TRIM28, ECEL1P2, ANP32A, SHROOM2, TMEM98, SIPA1L2, KNDC1, ACVR1B, RP11-364B14.3, TMEM163, TMEM132E, PHF21B, GGT3P, MYCN, SINHCAF, LSR, PCDHB2, MAGEF1, CRHBP,
HSD17B14, ETV1, WDR86, TMC6, FRAS1, PDE6B, SORD, BMP5, MACROH2A1, SALL1, SLC30A3, PAFAH1B3, RP11-350D17.3, CACFD1, NIPSNAP1, PI4KAP2, FAM241B, HCN4, LLGL1, EPHA7, BCRP3, SDK1, WDR6, CHST10, KCTD15,
LAMA1, CIB2, PLAGL2, MIR1915HG, F7, STOX2, C16orf96, GATA6, PCDHA12, YWHAZ, BMF, CMTM3, LEF1, MYH6, ARMCX6, CNMD, DAB1, EFHC2, NOL4L, TDRP, CCDC160, CHKA, NELL1, PALM2AKAP2, SREBF2,
GATA3, MC4R, SALL4, RSPO4, CRIPTO, COQ8B, GPRIN2, ZNF711, CTSV, CYFIP2, HIP1, IGLON5, ADGRL1, NEK3, ARHGEF16, DNMT3B, CDCA7L, PCDHB15, DDR1, SP6, COL4A6, USP51, FSCN1, VTCN1

Transcription factor: HAND1 (heart and neural crest derivatives expressed 1)
